Signature: Leukemia_Schoch05_1374genes
Species: Homo sapiens
Database: GeneSigDB
Description: Table S1e Genomic gains and losses influence expression levels of genes located within the affected regions: a study on acute myeloid leukemias with deletion 5q
Tissue: Leukemia
Study organism: Human
Platform: affy_U133A
Source paper: PMID 15902281, TableS1e1

Genes (608):
SLC1A3 RPL26P30 PCDH1 CDC25C UBE2B GLRA1 GEMIN5 MRPS27 ARAP3 NDST1 SDHA TCOF1 ARHGAP26 AC010243.1 POU4F3 REEP5 GABRP CYFIP2 TSSK1B CLINT1 SLC6A7 AGGF1 ADAMTS16 GZMK SNCAIP
DELE1 TPPP MCTP1 HARS2 SUB1 AP3B1 MRPL36 NLN PCDHGA10 MAN2A1 PCDHGC5 OSMR LTC4S IRX1 LARS1 NSD1 NSA2 SREK1 PPIP5K2 RBM22 DUSP1 ZFYVE16 COMMD10 HSPA9 MOCS2
GPX3 NAIP N4BP3 CSNK1G3 CEP72 CHD1 CDHR2 KDM3B THOC3 GNPDA1 CCT5 NOP16 PCDHA2 SLC12A2 EGR1 SIL1 PCDHB1 TMED7 UIMC1 SLC27A6 ARSB FBXW11 TAF9 SCGB3A1 SNX2
PIK3R1 CAMK2A AC011357.1 CDO1 RACK1 PLPP1 SLC4A9 MAPK9 HMGCR SRP19 CRHBP SEC24A PCDHB13 HNRNPAB DOK3 PRKAA1 HAVCR2 CDX1 SLC12A7 CCNH SPINK5 GFRA3 FGF10 PCDHB15 AC008394.1
NREP FNIP1 MYOZ3 HBEGF RMND5B SSBP2 CETN3 FASTKD3 CKMT2 CAMK4 PPIC CARD6 NME5 TMED9 C9 HARS1 FGFR4 CSNK1A1 PMCHL1 PCDHB7 HAPLN1 SCGB3A2 HTR1A CANX IL17B
RAD1 RNF44 OTULINL DIAPH1 FAXDC2 VDAC1 HMGCS1 MACIR CCNB1 ARL15 KIAA1191 DAP RP11-65F13.1 SLC22A5 HDAC3 PCDHB3 MYO10 ISL1 TNFAIP8 GNL3LP1 FAM13B AMACR CSF1R CNOT6 C5orf22
FLT4 NR3C1 FAM153CP CARTPT PAIP2 PKD2L2 TSLP YIPF5 BASP1 POLK ANKRA2 FST SLC22A4 TRIM52 SPDL1 SRA1 CTC-203F4.1 TARS1 SPARC BHMT TAS2R1 HSPA4 RP11-79P5.2 MCCC2 IK
TAF7 SKP1 BTF3 PROP1 IQGAP2 PCDHB6 TERT F12 TNPO1 PDGFRB ELL2 ADRA1B FSTL4 UQCRQ GDF9 TRIM36 EFNA5 TRIM7 WNT8A SLC9A3 ZCCHC10 PRRC1 SKP2 ANXA6 PRLR
RAB9BP1 PCDHB16 ITK MSH3 CDK7 ITGA1 BTNL8 PCDHB18P PCDHB11 SELENOP GRIA1 RP11-428C6.1 CCNG1 SLCO4C1 KIF2A EDIL3 PCDHB10 MAP3K1 PCDHB9 ZNF354B GLRX IL4 CERT1 PMCHL2 DOCK2
LECT2 TTC1 SH3TC2 GABRA6 FAM193B ADAM19 PJA2 PDE4D KLHL3 HNRNPA0 DROSHA LOX OCLN PPP2CA SRD5A1 CD74 TGFBI GFPT2 G3BP1 RIOK2 POLR3G PCDHB14 FBXO38 AC026703.1 PDE6A
PDZD2 CLTB LNPEP HSD17B4 MATR3 ZNF268 BRIX1 VCAN CTD-2269F5.1 NHP2 MRPS30 ANKH IL9 PCDHA9 CDH6 BTNL3 GABRG2 DPYSL3 MED7 RAB24 NDUFS4 DHFR TMCO6 NDFIP1 PITX1
THBS4 ERBIN DND1 PCDHB4 MCC MAML1 ZNF354A CAMLG PCDHGA3 JAKMIP2 NKX2-5 RXFP3 NUP155 COX7C CDC23 PART1 PCDHA5 USP12 TLX3 TRAPPC13 RP11-1280I22.1 BDP1 MTMR12 CDH9 AP3S1
SLIT3 GZMA SLC30A5 HK3 STK10 KIAA0825 MXD3 F2RL2 NPM1 ADAMTS12 RUFY1 NPY6RP ICE1 PCDHB2 KCNMB1 HAVCR1 RPS23 DCP2 RGS14 PFDN1 ATP10B LARP1 PARP8 DNAH5 DCTN4
PDLIM4 FBXL7 ADCY2 C6 CPLX2 DBN1 GUSBP3 PCDHA6 F2RL1 RANBP17 ZFR SGCD DMXL1 TMEM267 SLC26A2 PCDHGC3 FABP6 SAR1B IL7R IL3 TBC1D9B CPLANE1 TCERG1 HNRNPH1 SMAD5-AS1
CDH18 PPWD1 LPCAT1 KCNN2 AHRR BNIP1 IRF1 FGF18 KIF20A ABLIM3 GCNT4 FBXO4 FAM53C SKIC3 OTP HEXB CCDC69 ATP6V0E1 SLC45A2 ZNF300 ITGA2 GTF2H2 GABRA1 TENT4A PELO
ADAMTS6 SLC36A1 NKD2 FAT2 NDUFA2 HMGXB3 ETF1 APBB3 ANKRD55 GRAMD2B KGD4 ARB2A PTTG1 WWC1 RP11-549J18.1 P4HA2 ATOX1 MAST4 IL12B SNX24 PCDHGA11 PCDHGB8P PCDHB5 THG1L NDUFS6
MRPL22 ZBTB35 LIFR DMGDH BRD8 CCNO SLC34A1 HMMR WDR70 DDX4 IL6ST STC2 HMHB1 CDKL3 GRK6 RETREG1 PCYOX1L TRIM41 HRH2 RAI14 CD14 SYNPO FOXI1 ISOC1 RPL37
NIPBL SREK1IP1 HINT1 ZNF366 PRR7 ALDH7A1 CTNNA1 F2R GOLPH3 C1QTNF2 PCDHA10 EPB41L4A SQSTM1 KCNIP1 PCDH12 PURA GRM6 PCSK1 PCDHGA8 MAT2B NUDT12 FGF1 SMN1 NNT SLC23A2
CSF2 RP11-1198D22.1 HSPB3 EXOC3 PCDHAC2 ZFP2 SPRY4 OXCT1 TBCA JADE2 AC026740.1 RHOBTB3 NPR3 BHMT2 RAD50 CTNND2 MACROH2A1 RAD17 RARS1 BRD9 PAIP1 REEP2 UBE2D2 MEGF10 NEUROG1
DDX46 WDR41 ZNF354C SAP30L DIMT1 MARCHF6 AFF4 ERCC8 FAM169A FER PTGER4 NRG2 FBN2 CENPH IRX4 ESM1 MGAT1 CDH12 YTHDC2 PRR16 PCDHA3 ZDHHC11 PDE8B DAB2 SLC6A3
C5orf15 MAP1B ERAP1 GDNF XRCC4 CCNJL ZBED8 IPO11 PCDHGC4 PDLIM7 LCP2 GM2A PCDHB17P LMNB1 SPINK1 MSX2 ENC1 TRIO B4GALT7 GABRB2 FAM114A2 ATG12 PGGT1B HAND1 SOX30
STARD4 PTCD2 SEMA6A FEM1C ADRB2 KIF3A TIGD6 FYB1 TXNDC15 PLK2 NR2F1 RNF130 IL5 PHAX ZRSR2P1 FAF2 DHX29 DDX41 AC008810.1 CDH10 MGAT4B CAST TCF7 APC RASA1
CCL28 RPS14 SERF1A LHFPL2 AC139495.1 HIGD2A IL13 SEMA5A SEPTIN8 PCDHGA1 ST8SIA4 GHR PRDM6 CXCL14 TNIP1 TENM2 DRD1 TRPC7 SV2C PDCD6 PCDHB12 TRIP13 TRIM23 ANKHD1-EIF4EBP3 MTREX
PANK3 TTC33 C7 CD180 MTRR RNF14 CNOT8 ACSL6 WDR55 GALNT10 SNCB NEAT1 FAM153A ANKHD1 AC011333.1 AGXT2 HTR4 C1QTNF3 SLC25A46 CTC-338M12.4 SMAD5 PCDHGB6 SPOCK1 LMAN2 GIN1
HOMER1 PAM SCAMP1 PRDM9 ADAMTS2 MEF2C FOXD1 MRNIP
